Organism: Homo sapiens
Source: Harmonizome dataset GO Biological Process Annotations 2015
Set type: biological process

Genes (105):
- CAPG (capping actin protein, gelsolin like)
- LMOD1 (leiomodin 1)
- SPIRE1 (spire type actin nucleation factor 1)
- ICAM1 (intercellular adhesion molecule 1)
- CAPZA2 (capping actin protein of muscle Z-line subunit alpha 2)
- LATS1 (large tumor suppressor kinase 1)
- CAPZA3 (capping actin protein of muscle Z-line subunit alpha 3)
- SPTAN1 (spectrin alpha, non-erythrocytic 1)
- SPIRE2 (spire type actin nucleation factor 2)
- HCK (HCK proto-oncogene, Src family tyrosine kinase)
- DMTN (dematin actin binding protein)
- ARPC2 (actin related protein 2/3 complex subunit 2)
- CCL11 (C-C motif chemokine ligand 11)
- DLG1 (discs large MAGUK scaffold protein 1)
- TMOD3 (tropomodulin 3)
- PREX1 (phosphatidylinositol-3,4,5-trisphosphate dependent Rac exchange factor 1)
- BAG4 (BAG cochaperone 4)
- CORO1A (coronin 1A)
- MLST8 (MTOR associated protein MLST8)
- TMOD1 (tropomodulin 1)
- NCKAP1L (NCK associated protein 1 like)
- ARPC1B (actin related protein 2/3 complex subunit 1B)
- SLIT2 (slit guidance ligand 2)
- ACTR3B (actin related protein 3B)
- RAC1 (Rac family small GTPase 1)
- RDX (radixin)
- ADD1 (adducin 1)
- ADD2 (adducin 2)
- ARPC3 (actin related protein 2/3 complex subunit 3)
- SPTA1 (spectrin alpha, erythrocytic 1)
- VILL (villin like)
- PTK2B (protein tyrosine kinase 2 beta)
- SPTBN1 (spectrin beta, non-erythrocytic 1)
- GRB2 (growth factor receptor bound protein 2)
- EPS8 (EGFR pathway substrate 8, signaling adaptor)
- CDC42EP5 (CDC42 effector protein 5)
- PRKCE (protein kinase C epsilon)
- TMOD2 (tropomodulin 2)
- CDC42EP2 (CDC42 effector protein 2)
- RICTOR (RPTOR independent companion of MTOR complex 2)
- AVIL (advillin)
- NCK2 (NCK adaptor protein 2)
- PFN1 (profilin 1)
- KANK1 (KN motif and ankyrin repeat domains 1)
- TMSB10 (thymosin beta 10)
- NPHS1 (NPHS1 adhesion molecule, nephrin)
- CCL24 (C-C motif chemokine ligand 24)
- CCR7 (C-C motif chemokine receptor 7)
- ARFGEF1 (ARF guanine nucleotide exchange factor 1)
- SPTB (spectrin beta, erythrocytic)
- ARPC1A (actin related protein 2/3 complex subunit 1A)
- ARPC5 (actin related protein 2/3 complex subunit 5)
- ALOX15 (arachidonate 15-lipoxygenase)
- PRKCD (protein kinase C delta)
- GSN (gelsolin)
- TMSB4Y (thymosin beta 4 Y-linked)
- FER (FER tyrosine kinase)
- CDC42EP3 (CDC42 effector protein 3)
- CTTN (cortactin)
- JMY (junction mediating and regulatory protein, p53 cofactor)
- CCL26 (C-C motif chemokine ligand 26)
- HAX1 (HCLS1 associated protein X-1)
- TMSB4X (thymosin beta 4 X-linked)
- SPTBN4 (spectrin beta, non-erythrocytic 4)
- CDC42EP4 (CDC42 effector protein 4)
- LMOD3 (leiomodin 3)
- PAK3 (p21 (RAC1) activated kinase 3)
- VIL1 (villin 1)
- NCK1 (NCK adaptor protein 1)
- PYCARD (PYD and CARD domain containing)
- CAPZA1 (capping actin protein of muscle Z-line subunit alpha 1)
- ACTR3C (actin related protein 3C)
- MAP3K1 (mitogen-activated protein kinase kinase kinase 1)
- CAPZB (capping actin protein of muscle Z-line subunit beta)
- TENM1 (teneurin transmembrane protein 1)
- TRIOBP (TRIO and F-actin binding protein)
- ACTR3 (actin related protein 3)
- MTOR (mechanistic target of rapamycin kinase)
- ACTR2 (actin related protein 2)
- CSF3 (colony stimulating factor 3)
- IQGAP2 (IQ motif containing GTPase activating protein 2)
- FHOD3 (formin homology 2 domain containing 3)
- WASHC1 (WASH complex subunit 1)
- MYADM (myeloid associated differentiation marker)
- SPTBN2 (spectrin beta, non-erythrocytic 2)
- SPTBN5 (spectrin beta, non-erythrocytic 5)
- TRIM27 (tripartite motif containing 27)
- C15orf62 (chromosome 15 open reading frame 62)
- FMN1 (formin 1)
- RASA1 (RAS p21 protein activator 1)
- TMOD4 (tropomodulin 4)
- PFN2 (profilin 2)
- VASP (vasodilator stimulated phosphoprotein)
- KIRREL1 (kirre like nephrin family adhesion molecule 1)
- CARMIL1 (capping protein regulator and myosin 1 linker 1)
- TWF1 (twinfilin actin binding protein 1)
- BAIAP2L1 (BAR/IMD domain containing adaptor protein 2 like 1)
- ARPC5L (actin related protein 2/3 complex subunit 5 like)
- LMOD2 (leiomodin 2)
- SCIN (scinderin)
- CDC42EP1 (CDC42 effector protein 1)
- CCL21 (C-C motif chemokine ligand 21)
- ARF6 (ARF GTPase 6)
- EVL (Enah/Vasp-like)
- TWF2 (twinfilin actin binding protein 2)

Gene set: regulation of actin filament polymerization
Any process that modulates the frequency, rate or extent of the assembly of actin filaments by the addition of actin monomers to a filament. (Gene Ontology, GO_0030833)
Link: http://amigo.geneontology.org/amigo/term/GO:0030833
